GO term: positive regulation of synaptic vesicle clustering
Species: Rattus norvegicus
Database: Gene Ontology annotations
Description: Any process that activates or increases the frequency, rate or extent of synaptic vesicle clustering.
Identifier: GO:2000809
Parent terms: is a positive regulation of transport; is a regulation of synaptic vesicle clustering
Regulates: positively regulates synaptic vesicle clustering
Aspect: biological process
Evidence codes: IEA electronic annotation; IMP mutant phenotype; ISO sequence orthology

Genes annotated directly (4):
- Nlgn2 (neuroligin 2): involved in, IEA; ISO
- Snap91 (synaptosome associated protein 91): involved in, IMP PMID:22851330; IEA
- Bcl2l1 (Bcl2-like 1): involved in, IMP (has input potassium chloride) PMID:23792689
- Picalm (phosphatidylinositol binding clathrin assembly protein): involved in, IMP PMID:22851330; IEA

Genes annotated directly: involved in, ISO (4):
Cdh2, Magi2, Nlgn1, Nlgn3
